Gene set: ZM-447439
Species: Homo sapiens
Database: Harmonizome dataset LINCS KinomeScan Kinase Inhibitor Targets
Set type: small molecule
Association: kinase-small molecule associations by percent inhibition of kinase by small molecule
Measurement: chemical bioactivity

Genes (29):
RET LCK AURKB BLK EGFR ERBB4 PTK6 SLK ERBB3 AXL HCK EPHB6 MERTK SRMS MAP4K5 RIPK2 MST1R MKNK2 HIPK4 TNK2 LTK CDK7 LYN ULK3 BTK
CSK MET AURKA FLT3
